Organism: Homo sapiens
Source: Enrichr library BioPlex 2017
Set type: proteins that physically interact with the named protein or belong to its complex
Resource: http://bioplex.hms.harvard.edu/

Genes (19):
C5orf24, CCDC120, DTX3, DUSP14, H1-5, HOXC10, LRRC15, LRRC56, MAPK8, MAPK8IP1, PKP3, RASL10B, RHPN1, SERPINB5, TAFA3, TULP3, WNT7A, ZFC3H1, ZNF414

Gene list: MAPK9
